microRNA set: NONHSAG006912
Species: Homo sapiens
Database: miEAA, NPInter precursor

microRNAs (7):
- hsa-mir-122
- hsa-mir-137
- hsa-mir-194-2
- hsa-mir-196a-2
- hsa-mir-32
- hsa-mir-6766
- hsa-mir-98
